Organism: Macaca mulatta
Source: Gene Ontology annotations
Aspect: biological process
Evidence codes: IEA electronic annotation

Genes annotated directly (1):
- FBXL20 (F-box and leucine rich repeat protein 20): involved in, IEA

GO term: regulation of protein catabolic process at presynapse, modulating synaptic transmission
Any process that modulates synaptic transmission by regulating a catabolic process occurring at a presynapse.
Identifier: GO:0099575
Parent terms: is a regulation of protein catabolic process; is a presynaptic modulation of chemical synaptic transmission
